microRNA set: positive regulation of smooth muscle cell differentiation (GO:0051152)
Species: Homo sapiens
Database: miEAA, GO Annotations mature

microRNAs (2):
hsa-miR-34a-5p, hsa-miR-22-3p
